GPRIN2
Homo sapiens, Harmonizome dataset Pathway Commons Protein-Protein Interactions

G protein regulated inducer of neurite outgrowth 2.  (NCBI Entrez Gene Database, 9721)

Link: http://www.ncbi.nlm.nih.gov/gene/9721
Set type: interacting protein
Association: protein-protein associations from low-throughput or high-throughput protein-protein interaction data
Measurement: association by data aggregation

Genes (8):
SPRY2, TRIP13, MDFI, DYNLL2, KRTAP4-12, PLSCR1, YWHAE, SFN
